SMARCD1 (Homo sapiens): relations recorded in curated interaction databases

SMARCD1 interacts with ABI1 (IntAct/BioGRID) [PMID 32296183]; ABI2 (IntAct/BioGRID) [PMID 32296183]; ABI3 (IntAct/BioGRID) [PMID 32296183]; ACTA1 (BioGRID/HPRD) [PMID 11780067, 20305087]; ACTB (BioGRID/HPRD) [PMID 11078522, 35271311]; ACTBL2 (IntAct/BioGRID) [PMID 28514442]; ACTC1 (BioGRID) [PMID 24981860, 30890647]; ACTG1 (BioGRID) [PMID 35271311]; ACTL6A (IntAct/BioGRID/HPRD) [PMID 11078522, 11734557, 11780067, 12665591, 12837248, 20305087 and 5 more]; ACTL6B (IntAct/BioGRID) [PMID 26186194, 28514442, 33961781]; ACTMAP (IntAct/BioGRID) [PMID 32296183]; ADAT2 (IntAct/BioGRID) [PMID 32296183]; AIRIM (IntAct/BioGRID) [PMID 32296183]; ANKRD23 (IntAct/BioGRID) [PMID 32296183]; ANKRD49 (IntAct/BioGRID) [PMID 32296183]; ANKS1A (IntAct/BioGRID) [PMID 25814554]; ANP32B (BioGRID) [PMID 21988832]; APOA5 (BioGRID) [PMID 21988832]; AR (IntAct/BioGRID) [PMID 19762545, 28611094, 33640491, 35785414]; ARC (HPRD) [PMID 11780067]; ARID1A (IntAct/BioGRID/HPRD) [PMID 11780067, 12665591, 12837248, 20305087, 22939629, 24981860 and 7 more]; ARID1B (IntAct/BioGRID) [PMID 20305087, 21118156, 22939629, 24981860, 26186194, 26344197 and 5 more]; ARID2 (IntAct/BioGRID) [PMID 15985610, 20305087, 24981860, 26186194, 28514442, 33961781]; ARMC10 (IntAct/BioGRID) [PMID 32296183]; ARRDC3 (IntAct/BioGRID) [PMID 32296183].
SMARCD1 interacts with ATF1 (BioGRID) [PMID 30962207]; ATXN1 (IntAct) [PMID 32814053]; BAG6 (IntAct) [PMID 32814053]; BAZ1B (HPRD) [PMID 12837248]; BCAS2 (IntAct/BioGRID) [PMID 32296183]; BCL7A (IntAct/BioGRID) [PMID 24981860, 26186194, 26344197, 28514442, 33961781, 35271311]; BCL7B (IntAct/BioGRID) [PMID 24981860, 26186194, 26344197, 28514442, 33961781]; BCL7C (IntAct/BioGRID) [PMID 18809673, 24981860, 26186194, 26344197, 28514442, 33961781]; BEND5 (IntAct/BioGRID) [PMID 32296183]; BEX3 (IntAct/BioGRID) [PMID 32296183]; BICRA (IntAct/BioGRID) [PMID 24981860, 26186194, 28514442, 33961781, 34591612, 35271311]; BICRAL (IntAct/BioGRID) [PMID 26186194, 28514442, 33961781]; BLOC1S5 (IntAct/BioGRID) [PMID 32296183]; BRCC3 (BioGRID) [PMID 26186194]; BRD2 (BioGRID) [PMID 30554943, 31753913]; BRD3 (BioGRID) [PMID 30554943, 31753913]; BRD4 (BioGRID) [PMID 29374058, 30554943, 32416067]; BRD7 (IntAct/DIP/BioGRID) [PMID 20130577, 20305087, 24981860, 26186194, 28514442, 33961781 and 1 more]; BRD9 (IntAct/BioGRID) [PMID 24981860, 26186194, 28514442, 31753913, 33961781, 35271311]; BRDT (BioGRID) [PMID 30554943]; BRWD1 (IntAct/BioGRID) [PMID 32296183]; C4BPA (BioGRID) [PMID 21988832]; CALCOCO2 (IntAct/BioGRID/HPRD) [PMID 16189514, 21988832, 31515488]; CARM1 (BioGRID) [PMID 14729568]; CCDC102B (IntAct/BioGRID) [PMID 32296183].
SMARCD1 interacts with CCDC197 (IntAct/BioGRID) [PMID 32296183]; CCDC33 (BioGRID) [PMID 32296183]; CCDC85B (IntAct/BioGRID/HPRD) [PMID 16189514]; CCNC (HPRD) [PMID 9710619]; CDC5L (IntAct/BioGRID) [PMID 20467437, 21988832]; CDK8 (HPRD) [PMID 9710619]; CDR2 (IntAct/BioGRID) [PMID 32296183]; CDSN (BioGRID) [PMID 32296183]; CDX2 (BioGRID) [PMID 19371634]; CEACAM6 (IntAct/BioGRID) [PMID 32296183]; CFTR (IntAct) [PMID 35156780]; CHAF1A (HPRD) [PMID 12837248]; CHD3 (BioGRID) [PMID 28977666]; CHD7 (IntAct/DIP) [PMID 20130577]; CHFR (BioGRID) [PMID 22285184]; CHN2 (IntAct/BioGRID) [PMID 25814554]; CLNK (IntAct/BioGRID) [PMID 25814554]; COG6 (IntAct/BioGRID) [PMID 32296183]; COL1A2 (IntAct/BioGRID) [PMID 32296183]; COL26A1 (IntAct) [PMID 32814053]; CORO1A (BioGRID) [PMID 21988832]; CRYBA4 (BioGRID) [PMID 33961781]; CSNK1E (BioGRID) [PMID 26186194]; CUEDC1 (IntAct/BioGRID) [PMID 32296183]; CYSRT1 (IntAct/BioGRID) [PMID 32296183].
SMARCD1 interacts with DCTN2 (IntAct/BioGRID) [PMID 32296183]; DDIT3 (BioGRID) [PMID 30962207]; DISC1 (IntAct/BioGRID) [PMID 32296183]; DNALI1 (IntAct) [PMID 32814053]; DOT1L (BioGRID) [PMID 35850772]; DPF1 (IntAct/BioGRID) [PMID 24981860, 26186194, 28514442, 33961781]; DPF2 (IntAct/BioGRID) [PMID 20305087, 20460684, 24981860, 26186194, 26344197, 28514442 and 4 more]; DPF3 (IntAct/BioGRID) [PMID 18765789, 22334708, 24981860, 26186194, 28514442, 33961781 and 1 more]; DSG4 (IntAct/BioGRID) [PMID 26186194, 28514442, 33961781]; DUSP14 (IntAct/BioGRID) [PMID 26186194, 28514442, 33961781]; E4F1 (BioGRID) [PMID 33692124]; ECH1 (IntAct) [PMID 29426014]; ECI2 (IntAct) [PMID 29426014]; EGFL7 (BioGRID) [PMID 21988832]; EIF1AX (BioGRID) [PMID 26186194]; EIF4G1 (IntAct/BioGRID) [PMID 32296183]; ELF4 (IntAct/BioGRID) [PMID 35140242]; ELF5 (IntAct/BioGRID) [PMID 35140242]; ENG (IntAct/BioGRID) [PMID 31540324]; EP400 (IntAct) [PMID 32296183]; ERG (IntAct/BioGRID) [PMID 35140242]; ESR1 (IntAct/BioGRID) [PMID 12917342]; ESR2 (BioGRID) [PMID 29509190]; ESS2 (IntAct/BioGRID) [PMID 32296183]; ETS1 (IntAct/BioGRID) [PMID 35140242].
SMARCD1 interacts with EZH2 (BioGRID) [PMID 27634302]; FAM136A (IntAct/BioGRID) [PMID 32296183]; FAM161A (IntAct/BioGRID) [PMID 32296183]; FAM168A (BioGRID) [PMID 33961781]; FBXO32 (BioGRID) [PMID 33462405]; FBXO7 (BioGRID) [PMID 27503909]; FEZ1 (BioGRID/HPRD) [PMID 16484223]; FGFBP1 (BioGRID) [PMID 33961781]; FLI1 (BioGRID) [PMID 30962207]; FLNA (IntAct) [PMID 32814053]; FOS (IntAct/BioGRID/HPRD) [PMID 11053448, 35140242]; FOXI1 (IntAct/BioGRID) [PMID 35140242]; FUS (BioGRID) [PMID 30962207]; GATA1 (IntAct/BioGRID) [PMID 11018012, 35140242]; GATA2 (IntAct/BioGRID) [PMID 35140242]; GATA3 (IntAct/BioGRID) [PMID 35140242]; GATA4 (BioGRID) [PMID 35182466]; GCC1 (BioGRID) [PMID 21988832]; GCM1 (IntAct/BioGRID) [PMID 35140242]; GFAP (IntAct) [PMID 32814053]; GIGYF1 (IntAct/BioGRID) [PMID 32296183]; GINS3 (IntAct/BioGRID) [PMID 32296183]; GLRA1 (IntAct) [PMID 12917342]; GOLGA6L9 (IntAct/BioGRID) [PMID 32296183]; GPRASP3 (IntAct/BioGRID) [PMID 32296183].
SMARCD1 interacts with GRAMD4 (IntAct/BioGRID) [PMID 32296183]; GRB2 (IntAct) [PMID 17474147]; GTF2A1 (HPRD) [PMID 11780067]; GTF2B (HPRD) [PMID 11780067]; GTF2E1 (HPRD) [PMID 11780067]; GTF2E2 (HPRD) [PMID 11780067]; GTF2F1 (HPRD) [PMID 11780067]; GTF2H4 (HPRD) [PMID 11780067]; H2AX (BioGRID) [PMID 28242625]; H2BC21 (BioGRID) [PMID 35271311]; H2BC3 (BioGRID) [PMID 27248496]; H3C1 (BioGRID) [PMID 26527279]; H3C10 (BioGRID) [PMID 26527279]; H3C11 (BioGRID) [PMID 26527279]; H3C12 (BioGRID) [PMID 26527279]; H3C2 (BioGRID) [PMID 26527279]; H3C3 (BioGRID) [PMID 26527279]; H3C4 (BioGRID) [PMID 26527279]; H3C6 (BioGRID) [PMID 26527279]; H3C7 (BioGRID) [PMID 26527279]; H3C8 (BioGRID) [PMID 26527279]; H4C1 (BioGRID) [PMID 27248496]; H4C11 (BioGRID) [PMID 27248496]; H4C12 (BioGRID) [PMID 27248496]; H4C13 (BioGRID) [PMID 27248496].
SMARCD1 interacts with H4C14 (BioGRID) [PMID 27248496]; H4C15 (BioGRID) [PMID 27248496]; H4C16 (BioGRID) [PMID 27248496]; H4C2 (BioGRID) [PMID 27248496]; H4C3 (BioGRID) [PMID 27248496]; H4C4 (BioGRID) [PMID 27248496]; H4C5 (BioGRID) [PMID 27248496]; H4C6 (BioGRID) [PMID 27248496]; H4C8 (BioGRID) [PMID 27248496]; H4C9 (BioGRID) [PMID 27248496]; HDAC1 (BioGRID) [PMID 22939629]; HDAC3 (BioGRID) [PMID 22939629]; HDGFL2 (BioGRID) [PMID 33961781]; HES6 (IntAct/BioGRID) [PMID 32296183]; HMGB1 (BioGRID) [PMID 26344197]; HNF1B (IntAct/BioGRID) [PMID 35140242]; HNF4A (IntAct/BioGRID) [PMID 35140242]; HNRNPC (BioGRID) [PMID 21988832]; HOMEZ (BioGRID) [PMID 32296183]; HOXD3 (IntAct/BioGRID) [PMID 32296183]; HSF2BP (IntAct/BioGRID) [PMID 32296183]; HSPB1 (BioGRID) [PMID 21988832]; HTRA2 (IntAct) [PMID 32814053]; HTT (IntAct) [PMID 32814053]; IKBIP (IntAct/BioGRID) [PMID 32296183].
SMARCD1 interacts with IKZF3 (IntAct/BioGRID) [PMID 32296183]; ING1 (BioGRID) [PMID 11784859]; INSC (IntAct/BioGRID) [PMID 32296183]; IQCB1 (IntAct/BioGRID) [PMID 32296183]; IQCJ-SCHIP1 (BioGRID) [PMID 32296183]; IRF1 (IntAct/BioGRID) [PMID 35140242]; IRF4 (IntAct/BioGRID) [PMID 35140242]; JPH3 (IntAct) [PMID 32814053]; JUN (IntAct/HPRD) [PMID 11053448, 25609649]; KATNBL1 (IntAct/BioGRID) [PMID 32296183]; KDM1A (IntAct/BioGRID) [PMID 23455924]; KEAP1 (IntAct/BioGRID) [PMID 32296183]; KIAA0753 (IntAct/BioGRID) [PMID 32296183]; KLF1 (BioGRID) [PMID 11018012]; KLF11 (IntAct) [PMID 32814053]; KLF5 (IntAct/BioGRID) [PMID 35140242]; KMT5B (BioGRID) [PMID 21988832]; KPNA1 (BioGRID) [PMID 33961781]; KPNA2 (BioGRID) [PMID 20305087, 33961781]; KRT15 (IntAct/BioGRID/HPRD) [PMID 16189514, 32296183]; KRT16 (IntAct/BioGRID) [PMID 32296183]; KRT18 (BioGRID) [PMID 21988832]; KRT27 (IntAct/BioGRID) [PMID 32296183]; KRT31 (IntAct/BioGRID) [PMID 32296183]; KRT34 (IntAct/BioGRID) [PMID 32296183].
SMARCD1 interacts with KRT37 (IntAct/BioGRID) [PMID 32296183]; KRT38 (IntAct/BioGRID) [PMID 32296183]; KRT75 (IntAct/BioGRID) [PMID 32296183]; LBX1 (HPRD) [PMID 11078522, 12665591]; LDB2 (IntAct/BioGRID) [PMID 32296183]; LDOC1 (IntAct/BioGRID/HPRD) [PMID 16189514, 31515488, 32296183]; LEFTY2 (HPRD) [PMID 12665591]; LHX1 (IntAct/BioGRID) [PMID 35140242]; LHX2 (IntAct/BioGRID) [PMID 35140242]; LHX3 (IntAct/BioGRID) [PMID 35140242]; LHX4 (IntAct/BioGRID) [PMID 35140242]; LIN28A (IntAct) [PMID 34816099]; LRRC15 (IntAct/BioGRID) [PMID 26186194, 28514442, 33961781]; LSAMP (IntAct) [PMID 32814053]; LZTS2 (IntAct/BioGRID) [PMID 32296183]; MAGEA2 (IntAct/BioGRID) [PMID 32296183]; MAGEA2B (IntAct/BioGRID) [PMID 32296183]; MAGEA6 (IntAct/BioGRID) [PMID 32296183]; MAU2 (BioGRID) [PMID 31010829]; MDC1 (IntAct/BioGRID) [PMID 26344197, 29656893]; MED1 (HPRD) [PMID 11780067]; MED21 (HPRD) [PMID 9710619, 11780067]; MED4 (IntAct/BioGRID) [PMID 25416956, 26344197, 32296183]; MEN1 (BioGRID) [PMID 35850772]; MKRN3 (IntAct/BioGRID) [PMID 32296183].
SMARCD1 interacts with MLLT1 (HPRD) [PMID 12665591]; MMS19 (BioGRID) [PMID 22678362]; MOB3C (BioGRID) [PMID 37536630]; MTNR1B (IntAct/BioGRID) [PMID 26514267]; MTUS2 (IntAct/BioGRID) [PMID 32296183]; MYC (BioGRID) [PMID 30415952, 35013218]; MYCN (BioGRID) [PMID 35013218]; MYOD1 (IntAct/BioGRID) [PMID 35140242]; NAB2 (IntAct/BioGRID) [PMID 32296183]; NCOR1 (BioGRID) [PMID 22939629]; NDUFV2 (IntAct) [PMID 32814053]; NECAB2 (IntAct/BioGRID) [PMID 32296183]; NELFA (IntAct/BioGRID) [PMID 32296183]; NFATC1 (BioGRID) [PMID 27637333]; NFATC2 (BioGRID) [PMID 27637333]; NFIA (IntAct/BioGRID) [PMID 35140242]; NFIB (IntAct/BioGRID) [PMID 35140242]; NFIC (IntAct/BioGRID) [PMID 35140242]; NFIX (IntAct/BioGRID) [PMID 35140242]; NME1 (BioGRID) [PMID 21988832]; NOLC1 (BioGRID) [PMID 33961781]; NONO (BioGRID) [PMID 18042045]; NR1H4 (IntAct/BioGRID) [PMID 12917342]; NR3C1 (BioGRID/HPRD) [PMID 12917342, 31182584]; NR4A1 (BioGRID) [PMID 33087562].
SMARCD1 interacts with NTRK1 (BioGRID) [PMID 25921289]; NUCB2 (BioGRID) [PMID 21988832]; NUDT16L1 (IntAct/BioGRID) [PMID 32296183]; NUP50 (IntAct/BioGRID) [PMID 26186194, 28514442, 33961781]; NUP58 (IntAct) [PMID 32814053]; NUTM1 (BioGRID) [PMID 32296183]; OGT (BioGRID) [PMID 32994395]; OPTN (IntAct) [PMID 32814053]; P3H1 (BioGRID) [PMID 33961781]; PACSIN3 (IntAct/BioGRID) [PMID 32296183]; PADI3 (IntAct/BioGRID) [PMID 26186194, 28514442, 33961781]; PAICS (IntAct/BioGRID) [PMID 21988832]; PARP1 (DIP) [PMID 20130577]; PAX6 (IntAct/BioGRID) [PMID 35140242]; PAX7 (IntAct/BioGRID) [PMID 35140242]; PAX8 (IntAct/BioGRID) [PMID 35140242]; PAX9 (IntAct/BioGRID) [PMID 35140242]; PBRM1 (IntAct/DIP/BioGRID/HPRD) [PMID 11078522, 11780067, 15985610, 20130577, 20305087, 24981860 and 3 more]; PBX4 (IntAct/BioGRID) [PMID 32296183]; PCBD1 (IntAct/BioGRID) [PMID 20211142]; PDCD6 (BioGRID) [PMID 27716508]; PGR (IntAct/BioGRID) [PMID 12917342]; PHF10 (IntAct/BioGRID) [PMID 20305087, 22939629, 24981860, 26186194, 28514442, 33961781 and 2 more]; PIAS4 (IntAct) [PMID 32814053]; PICK1 (IntAct/BioGRID) [PMID 32296183].
SMARCD1 interacts with PIH1D1 (IntAct/BioGRID) [PMID 32296183]; PKNOX2 (IntAct/BioGRID) [PMID 32296183]; PKP3 (IntAct/BioGRID) [PMID 26186194, 28514442, 33961781]; PLA2G4B (IntAct/BioGRID) [PMID 26186194, 28514442]; PLAGL2 (IntAct/BioGRID) [PMID 32296183]; PLCD1 (IntAct/BioGRID) [PMID 26186194, 28514442, 33961781]; POLR2A (HPRD) [PMID 9710619]; POLR2D (BioGRID) [PMID 26344197]; POLR2L (BioGRID) [PMID 26344197]; PPARG (IntAct/BioGRID) [PMID 35140242]; PPIA (BioGRID) [PMID 33961781]; PPM1J (IntAct/BioGRID) [PMID 32296183]; PRDX1 (BioGRID) [PMID 21988832]; PRKN (BioGRID) [PMID 35256949, 35509820]; PRMT6 (IntAct/BioGRID) [PMID 23455924]; PRPH (IntAct) [PMID 32814053]; PSMD10 (BioGRID) [PMID 21988832]; PSTPIP1 (IntAct/BioGRID) [PMID 32296183]; QPRT (BioGRID) [PMID 33961781]; RABEPK (BioGRID) [PMID 33961781]; RAF1 (BioGRID) [PMID 36244648]; RANBP3 (BioGRID) [PMID 26344197]; RBBP5 (BioGRID) [PMID 22939629]; RELB (IntAct/BioGRID) [PMID 14743216, 28514442, 33961781]; RIF1 (BioGRID) [PMID 21988832].
SMARCD1 interacts with RIGI (BioGRID) [PMID 32513696]; RNPS1 (BioGRID) [PMID 33961781]; RORB (IntAct/BioGRID) [PMID 32296183]; RPL13 (BioGRID) [PMID 33961781]; RPS29 (BioGRID) [PMID 21988832]; RUNX1 (BioGRID) [PMID 28533407]; RXRA (HPRD) [PMID 14698202]; SAP30 (BioGRID) [PMID 35831314]; SCARA5 (IntAct/BioGRID) [PMID 32296183]; SCHIP1 (IntAct/BioGRID) [PMID 32296183]; SCNM1 (IntAct/BioGRID) [PMID 32296183]; SELENBP1 (IntAct/BioGRID) [PMID 26186194, 28514442]; SERBP1 (BioGRID) [PMID 33961781]; SERTAD3 (IntAct/BioGRID) [PMID 32296183]; SFPQ (BioGRID) [PMID 18042045]; SHISA6 (IntAct/BioGRID) [PMID 32296183]; SIRT6 (BioGRID) [PMID 34244565]; SMARCA2 (IntAct/BioGRID/HPRD) [PMID 9710619, 11078522, 12837248, 14559996, 18042045, 20305087 and 10 more]; SMARCA4 (IntAct/DIP/BioGRID/HPRD) [PMID 11078522, 11734557, 11780067, 12837248, 12917342, 14559996 and 18 more]; SMARCB1 (IntAct/BioGRID/HPRD) [PMID 9710619, 11078522, 11734557, 11780067, 12665591, 12837248 and 13 more]; SMARCC1 (IntAct/DIP/BioGRID/HPRD) [PMID 9710619, 11078522, 11734557, 11780067, 12665591, 12837248 and 15 more]; SMARCC2 (IntAct/DIP/BioGRID/HPRD) [PMID 9710619, 11078522, 11734557, 11780067, 12665591, 12837248 and 13 more]; SMARCD2 (IntAct/BioGRID/HPRD) [PMID 11780067, 12665591, 20305087, 22939629, 24981860, 26186194 and 3 more]; SMARCD3 (IntAct/DIP/BioGRID) [PMID 20130577, 24981860, 26186194, 28514442, 33961781, 35271311]; SMARCE1 (IntAct/DIP/BioGRID/HPRD) [PMID 11078522, 11734557, 11780067, 12837248, 16199878, 18809673 and 12 more].
SMARCD1 interacts with SMUG1 (IntAct/BioGRID) [PMID 32296183]; SNF8 (IntAct/BioGRID) [PMID 32296183]; SNIP1 (BioGRID) [PMID 35945219]; SNW1 (IntAct) [PMID 20467437]; SOX10 (IntAct/BioGRID) [PMID 35140242]; SOX17 (IntAct/BioGRID) [PMID 35140242]; SOX2 (IntAct/BioGRID) [PMID 21532573, 35140242]; SOX9 (IntAct/BioGRID) [PMID 35140242]; SP7 (IntAct/BioGRID) [PMID 35140242]; SPHK1 (BioGRID) [PMID 33961781]; SPSB2 (IntAct/BioGRID) [PMID 32296183]; SQSTM1 (BioGRID) [PMID 30581152]; SS18 (IntAct/BioGRID/HPRD) [PMID 11734557, 20305087, 24981860, 26186194, 26344197, 28514442 and 2 more]; SS18L1 (IntAct/BioGRID) [PMID 24981860, 26186194, 28514442, 33961781]; SS18L2 (BioGRID) [PMID 33961781]; SSX2 (BioGRID) [PMID 20305087, 24981860, 26186194, 26344197, 28514442, 33961781 and 1 more]; SSX2B (BioGRID) [PMID 20305087, 24981860, 26186194, 26344197, 28514442, 33961781 and 1 more]; STH (IntAct/BioGRID) [PMID 32296183]; STK11IP (BioGRID) [PMID 24981860]; STMN3 (IntAct/BioGRID) [PMID 32296183]; SULT1C4 (BioGRID) [PMID 33961781]; SUPT16H (HPRD) [PMID 12837248]; SUV39H1 (BioGRID) [PMID 36129980]; SUZ12 (BioGRID) [PMID 27634302]; SYCE1L (BioGRID) [PMID 32296183].
SMARCD1 interacts with TAF1 (HPRD) [PMID 11780067]; TARDBP (IntAct) [PMID 32814053]; TBL1X (BioGRID) [PMID 26344197]; TBL1XR1 (BioGRID) [PMID 26344197]; TBR1 (IntAct/BioGRID) [PMID 35140242]; TBXT (IntAct/BioGRID) [PMID 35140242]; TCP10L (IntAct/BioGRID) [PMID 32296183]; TEAD1 (IntAct/BioGRID) [PMID 35140242]; TEX13B (BioGRID) [PMID 33961781]; THAP7 (BioGRID) [PMID 33961781]; THOC7 (IntAct/BioGRID) [PMID 32296183]; TLE5 (IntAct/BioGRID) [PMID 32296183]; TLX1 (IntAct/BioGRID) [PMID 35140242]; TLX3 (IntAct/BioGRID) [PMID 35140242]; TNIP2 (BIND/IntAct/BioGRID/HPRD) [PMID 12753905]; TNRC6A (BioGRID) [PMID 28813667]; TOP2B (BioGRID/HPRD) [PMID 12837248, 35831314]; TP53 (BioGRID/HPRD) [PMID 18303029]; TP53BP1 (IntAct/BioGRID) [PMID 22990118, 29656893]; TRIM27 (IntAct/BioGRID) [PMID 32296183]; TRIM54 (IntAct/BioGRID) [PMID 32296183]; TRIM67 (BioGRID) [PMID 36215168]; TRIM72 (IntAct/BioGRID) [PMID 32296183]; TUBB (HPRD) [PMID 11780067]; UPF2 (BioGRID) [PMID 26344197].
SMARCD1 interacts with USHBP1 (IntAct/BioGRID/HPRD) [PMID 16189514, 32296183]; USP54 (IntAct/BioGRID) [PMID 32296183]; VDR (HPRD) [PMID 12837248, 14698202]; VIRMA (BioGRID) [PMID 29507755]; VPS37B (IntAct/BioGRID) [PMID 21516116, 25416956, 32296183]; VSIG8 (BioGRID) [PMID 33961781]; WASHC1 (BioGRID) [PMID 32296183]; WWP2 (IntAct/BioGRID) [PMID 31048545, 32296183, 33961781]; YAP1 (IntAct/BioGRID) [PMID 24255178, 30472188]; YJU2B (IntAct/BioGRID) [PMID 32296183]; YWHAG (IntAct/BioGRID) [PMID 21988832]; ZC2HC1C (IntAct/BioGRID) [PMID 32296183]; ZCCHC10 (BioGRID) [PMID 33961781]; ZMAT5 (IntAct/BioGRID) [PMID 32296183]; ZMYND12 (IntAct/BioGRID) [PMID 32296183]; ZNF106 (IntAct/BioGRID) [PMID 34591612]; ZNF417 (IntAct/BioGRID) [PMID 32296183]; ZNF438 (IntAct/BioGRID) [PMID 32296183]; ZNF511 (IntAct/BioGRID) [PMID 32296183]; ZNF629 (IntAct/BioGRID) [PMID 32296183]; ZNF655 (IntAct/BioGRID) [PMID 32296183]; ZNF69 (IntAct/BioGRID) [PMID 32296183].
SMARCD1 is in a complex with ACTB (IntAct/CORUM) [PMID 9843504, 9845365, 10884406, 11073988, 11078522, 11790558 and 10 more]; ACTG1 (CORUM) [PMID 11078522]; ACTL6A (IntAct/CORUM) [PMID 8895581, 9710619, 9843504, 9845365, 10884406, 11073988 and 19 more]; ACTL6B (IntAct/CORUM) [PMID 9843504, 9845365, 10884406, 11073988, 11078522, 11790558 and 9 more]; ARID1A (IntAct/CORUM) [PMID 8895581, 9843504, 9845365, 10884406, 11073988, 11078522 and 14 more]; ARID1B (IntAct/CORUM) [PMID 9843504, 9845365, 10884406, 11073988, 11078522, 11790558 and 7 more]; ARID2 (IntAct/CORUM) [PMID 8895581, 9843504, 9845365, 10884406, 11073988, 11078522 and 8 more]; ARID4B (CORUM) [PMID 11784859]; BAZ1B (CORUM) [PMID 12837248]; BCL7A (IntAct) [PMID 9843504, 9845365, 10884406, 11073988, 11790558, 12620226 and 7 more]; BCL7B (IntAct) [PMID 9843504, 9845365, 10884406, 11073988, 11790558, 12620226 and 7 more]; BCL7C (IntAct) [PMID 9843504, 9845365, 10884406, 11073988, 11790558, 12620226 and 7 more]; BICRA (IntAct) [PMID 9843504, 11790558, 12620226, 14681455, 23644491, 28408647 and 3 more]; BICRAL (IntAct) [PMID 9843504, 11790558, 12620226, 14681455, 23644491, 28408647 and 3 more]; BRD7 (IntAct/CORUM) [PMID 9843504, 9845365, 10884406, 11073988, 11790558, 12620226 and 5 more]; BRD9 (IntAct) [PMID 9843504, 11790558, 12620226, 14681455, 23644491, 28408647 and 3 more]; CARM1 (CORUM) [PMID 14729568]; CCNC (CORUM) [PMID 9710619]; CDK8 (CORUM) [PMID 9710619]; CHAF1A (CORUM) [PMID 12837248]; DPF1 (IntAct) [PMID 9843504, 9845365, 10884406, 11073988, 11790558, 12620226 and 5 more]; DPF2 (IntAct) [PMID 9843504, 9845365, 10884406, 11073988, 11790558, 12620226 and 4 more]; DPF3 (IntAct) [PMID 9843504, 9845365, 10884406, 11073988, 11790558, 12620226 and 5 more]; DRAP1 (CORUM) [PMID 9710619]; GTF2B (CORUM) [PMID 9710619].
SMARCD1 is in a complex with GTF2E1 (CORUM) [PMID 9710619]; GTF2F1 (CORUM) [PMID 9710619]; GTF2H1 (CORUM) [PMID 9710619]; HDAC1 (CORUM) [PMID 11238380, 11784859]; HDAC2 (CORUM) [PMID 11238380, 11784859, 14559996]; ING1 (CORUM) [PMID 11784859]; MED21 (CORUM) [PMID 9710619]; MLLT1 (CORUM) [PMID 12665591]; PBRM1 (IntAct/CORUM) [PMID 8895581, 9843504, 9845365, 10884406, 11073988, 11078522 and 8 more]; PCSK4 (CORUM) [PMID 9710619]; PHF10 (IntAct/CORUM) [PMID 9843504, 9845365, 10884406, 11073988, 11790558, 12620226 and 6 more]; POLR2A (CORUM) [PMID 9710619]; PRMT5 (CORUM) [PMID 11238380, 14559996, 21447565]; RBBP4 (CORUM) [PMID 11238380, 11784859]; RBBP7 (CORUM) [PMID 11784859]; SAP18 (CORUM) [PMID 11784859]; SAP30 (CORUM) [PMID 11784859]; SCYL1 (CORUM) [PMID 14729568]; SIN3A (CORUM) [PMID 11238380, 11784859, 14559996]; SMARCA2 (IntAct/CORUM) [PMID 8895581, 9710619, 9843504, 9845365, 10884406, 11073988 and 16 more]; SMARCA4 (IntAct/CORUM) [PMID 8895581, 9843504, 9845365, 10884406, 11073988, 11078522 and 19 more]; SMARCB1 (IntAct/CORUM) [PMID 8895581, 9710619, 9843504, 9845365, 10884406, 11073988 and 16 more]; SMARCC1 (IntAct/CORUM) [PMID 8895581, 9710619, 9843504, 9845365, 10884406, 11073988 and 20 more]; SMARCC2 (IntAct/CORUM) [PMID 8895581, 9710619, 9843504, 9845365, 10884406, 11073988 and 17 more]; SMARCD2 (IntAct/CORUM) [PMID 9843504, 9845365, 10884406, 11073988, 11238380, 11780067 and 9 more].
SMARCD1 is in a complex with SMARCD3 (IntAct/CORUM) [PMID 9843504, 9845365, 10884406, 11073988, 11238380, 11790558 and 6 more]; SMARCE1 (IntAct/CORUM) [PMID 8895581, 9710619, 9843504, 9845365, 10884406, 11073988 and 16 more]; SS18 (IntAct) [PMID 9843504, 11790558, 12620226, 14681455, 23644491, 28408647 and 3 more]; SUPT16H (CORUM) [PMID 12837248]; TBP (CORUM) [PMID 9710619]; TOP2B (CORUM) [PMID 12837248]; VDR (CORUM) [PMID 12837248]; WDR77 (CORUM) [PMID 21447565].